DOT1L (DOT1 like histone lysine methyltransferase)
Homo sapiens, ChEA3 tissue library, adipose

Content: genes co-expressed with the factor in samples of this tissue

Co-expressed genes (300):
GATAD2A, SBNO2, LMNA, PHRF1, CAPN15, PPRC1, INTS1, BCAR1, ATAD3B, GAK, RTEL1-TNFRSF6B, CABIN1, ELL, HCFC1, RFX1, ABL1, SCRIB, DHX34, SNAPC4, RAI1, PTBP1, MYBBP1A, PCNX3, MRTFA, ZNF598,
NCOR2, PRRC2A, ZC3H3, RAVER1, PLEC, MIDN, SAMD4B, FZR1, EIF4G1, DHX37, ERF, TNRC18, MICALL2, BAHCC1, PIP5K1C, AP3D1, SEC16A, RARA, ATP13A1, CACTIN, MYO9B, PIEZO1, MGRN1, AXIN1, CHERP,
CTDP1, UPF1, BRD1, KHSRP, PLK3, DMWD, PPP6R1, PAK4, TELO2, PLCB3, DNM2, SHB, CIC, PLXNA3, TCF3, NDOR1, FBRS, MAP1S, TLNRD1, RRBP1, HGS, SCAF1, ARFRP1, MED25, EME2,
C1orf159, ARHGAP39, SETD1A, KDM4B, CSNK1G2, EPN1, GMEB2, SMARCA4, MLLT1, KIFC3, NPHP4, RRP12, ZDHHC8, BICRA, ANKS3, REXO1, RABEP2, TRIM11, PKD1, INPPL1, ARHGDIA, LRCH4, ACTN4, GNA11, ARHGEF18,
PKD1P1, TSC2, SERTAD1, FKRP, SIPA1L3, TRIM28, SCAMP4, ATP13A2, CLCN7, CAPN10, CAD, PRR12, E4F1, PPP1R37, SSBP4, POLD1, FLII, PTPN23, CEP170B, LRWD1, LMF2, CDC42EP1, DYNLT4, VARS1, RP11-958N24.1,
ZC3H18, RBM10, ZBTB7A, ATXN2L, NELFA, MIB2, KDM6B, PLXNB2, ANKRD11, SMPD4, EHMT1, PITPNM2, MTA1, PLXNA1, RABL6, SLFNL1, KLC1, PKD1P6, ZFPM1, CPSF1, RPTOR, DNMT1, NECTIN2, ADAT3, FLNA,
WIZ, SYDE1, DVL1, MAPK8IP3, OSBPL5, PI4KA, HIC1, SH2B2, CORO7, TICAM1, KLF16, GCN1, ZNF865, CTBP1, POLR2A, ZNF628, RUSC2, SLC75A1, SBF1, TCF25, MYC, TMEM201, ARID5A, SEMA4C, WDR90,
CBARP, GTF3C1, PELP1, METRNL, WHRN, NACC1, ASB6, GPSM1, CTB-50L17.10, MAMDC4, FOSL2, MAFK, ZBTB17, ARFGAP1, ST3GAL2, USP36, CHTF18, SMG9, U2AF2, ANKRD52, ZYX, SPATA2L, FBRSL1, EHD1, RHOT2,
DPH1, PIGQ, CDC42EP2, TRABD, VPS37B, LRRC8A, CARM1, RAB11FIP3, SF3A2, RNH1, PPAN, ARHGAP23, CLIP2, HSPG2, VASN, EDC4, KDM5C, FAAP100, NOL6, STRN4, HELZ2, SHKBP1, EHBP1L1, LRFN4, TYK2,
CBX6, MAML1, INPP5E, DHX30, SH3GL1, ZC3H7B, ZNF282, GBF1, AP2A2, NFATC1, VAV2, LAMA5, PNKP, UBALD1, SIPA1, TGFB1I1, SGTA, ZBED4, PPP5C, BRF1, FLYWCH1, KLHL17, RELA, IDUA, RHBDF1,
LRP1, DBN1, BRD4, ZNF213, ABHD16B, LTBP3, KMT2B, TSC22D4, CLEC16A, NCKAP5L, DNAAF5, JUND, ZNF574, TCOF1, MAP3K10, NACC2, INTS11, ARHGEF17, APBA3, ZNF512B, GNB2, MAST2, DAPK3, ZNF579, ZSWIM4,
FOXK2, LLGL1, DENND1A, TRMT61A, TMEM259, CRTC1, TNFRSF1A, MARK4, DGCR2, MEN1, RNF126, RANBP3, DDX54, AP5Z1, FURIN, IFT140, PFKL, LRP10, TNFRSF12A, PLXND1, PRSS53, CDC42BPB, EFHD2, TBL3, BCL9L
